Organism: Sus scrofa
Source: Gene Ontology annotations
Aspect: biological process
Evidence codes: IEA electronic annotation

Genes annotated directly (2):
- MLKL (mixed lineage kinase domain like pseudokinase): involved in, IEA
- RIPK3 (receptor interacting serine/threonine kinase 3): involved in, IEA

GO term: execution phase of necroptosis
A stage of the necroptotic process that starts after a necroptotic signal has been relayed to the execution machinery. Key steps of the execution phase are swelling of organelles, minor ultrastructural modifications of the nucleus (specifically, dilatation of the nuclear membrane and condensation of chromatin into small, irregular, circumscribed patches) and increased cell volume (oncosis), culminating in the disruption of the plasma membrane and subsequent loss of intracellular contents. The execution phase ends when the cell has died.
Identifier: GO:0097528
Synonyms: execution phase of necroptotic process; necroptotic execution phase
Parent terms: is a cellular process; part of necroptotic process
